Vitamin D-Resistant Rickets, X-Linked
Homo sapiens, DisGeNET, all sources

UMLS: C3536984
Class: Disease or Syndrome

Score 0.3 or more (2):
PHEX, CLCN5

Score 0.1 to 0.3 (1):
- FGF23 (fibroblast growth factor 23)

Score below 0.1, mostly text-mined (45):
L1CAM, PTH, DMP1, GH1, BGLAP, ENPP1, SPP1, KL, RAPGEF5, SOST, MEPE, ACTB, AR, AVPR2, BPI, CALCA, CALCR, COX8A, CTNNB1, CTSK, ETFA, FGF2, FRZB, ANOS1, MMP13,
MUC1, NT5E, PRKCA, PRKCB, SFRP1, SCG5, SLC17A1, SLC34A1, SOX9, TBX1, TYRP1, TBPL1, DKK1, FAM20C, PRRT2, PTRH1, SLC34A3, SKA1, SFTPA1, POTEF
